Organism: Sus scrofa
Source: Gene Ontology annotations
Aspect: biological process
Evidence codes: IEA electronic annotation

Genes annotated directly (1):
- ABCC3 (ATP binding cassette subfamily C member 3): involved in, IEA

GO term: glucuronoside transport
The directed movement of glucuronosides into, out of or within a cell, or between cells, by means of some agent such as a transporter or pore. Glucuronosides are any compound formed by combination of glycosidic linkage of a hydroxy compound (e.g. an alcohol or a saccharide) with the anomeric carbon atom of glucuronate.
Identifier: GO:0015779
Synonyms: glucuronide transport
Parent terms: is a glycoside transport
